Organism: Homo sapiens
Source: DISEASES (Jensen lab), knowledge channel; confidence from 1 to 5

Genes annotated directly (1):
- SCN9A (sodium voltage-gated channel alpha subunit 9): confidence 5, MedlinePlus

Term: ICD10:I738
